Compounds and their targets, Probes & Drugs
Organism: Homo sapiens

PD242741: HCAR2 (cellular pActivity 6.57)
PD218517: HCAR2 (cellular pActivity 7.38)
MK-0354: HCAR2 (inhibitor, partial agonist; biochemical pActivity 5.78; cellular pActivity 6.42)
LUF 6283: HCAR2 (partial agonist; biochemical pActivity 5.85; cellular pActivity 7.07); HCAR3 (cellular pActivity 4.93)
compound 1q  [PMID: 18029181]: HCAR2 (partial agonist; biochemical pActivity 6.85)
inositol nicotinate: HCAR3 (agonist); HCAR2 (agonist)
D-TRYPTOPHAN: HCAR3 (agonist; biochemical pActivity 5.01); LMNA (biochemical pActivity 7.05); HTT (biochemical pActivity 4.5)
D-phenylalanine: HCAR3 (agonist; biochemical pActivity 5.04); SLC7A5 (cellular pActivity 4.34)
PD050766: HCAR3 (agonist; biochemical pActivity 5.1)
PMID17358052C5b: HCAR3 (agonist; biochemical pActivity 5.3; cellular pActivity 5.32); HCAR2 (cellular pActivity 4.62)
PD046191: HCAR3 (agonist; biochemical pActivity 5.4); GPR84 (cellular pActivity 4.0)
D-kynurenine: HCAR3 (agonist; biochemical pActivity 5.58)
IBC 293: HCAR3 (agonist; biochemical pActivity 6.4); HPGD (biochemical pActivity 4.6); HCAR2 (biochemical pActivity 6.4)
PD048724: HCAR3 (agonist; biochemical pActivity 6.7; cellular pActivity 6.02); HCAR2 (cellular pActivity 6.52)
(S)-3-phenyllactic acid: HCAR3 (agonist; biochemical pActivity 6.82)
PD047831: HCAR3 (agonist; biochemical pActivity 7.52; cellular pActivity 7.53)
PD241877: HCAR3 (biochemical pActivity 5.47)
PD242542: HCAR3 (biochemical pActivity 5.7)
PD051995: HCAR3 (biochemical pActivity 5.83; cellular pActivity 6.12); HCAR2 (agonist; biochemical pActivity 7.3; cellular pActivity 7.14)
PD232417: HCAR3 (biochemical pActivity 5.96)
PD242088: HCAR3 (biochemical pActivity 6.05)
SCH-900271: HCAR3 (biochemical pActivity 7.02); HCAR2 (agonist, modulator; biochemical pActivity 8.7; cellular pActivity 8.7; drug target)
PD242873: HCAR3 (cellular pActivity 5.13)
PD243021: HCAR3 (cellular pActivity 5.61)
PD231174: HCAR3 (cellular pActivity 5.69)
Benzoic acid, 4-(methylamino)-3-nitro-: HCAR3 (cellular pActivity 5.72)
PD242311: HCAR3 (cellular pActivity 6.22)
PD227903: HCAR3 (cellular pActivity 6.23)
PD241860: HCAR3 (cellular pActivity 6.4)
PD242346: HCAR3 (cellular pActivity 6.49)
GPCR agonist-2: HCAR3 (cellular pActivity 6.51)
PD227339: HCAR3 (cellular pActivity 6.8)
PD127672: HCAR3 (cellular pActivity 7.29)
PD081233: HCK (biochemical pActivity 5.41); PIM1 (biochemical pActivity 4.94); SRC (biochemical pActivity 7.6)
PD080759: HCK (biochemical pActivity 5.76); PIM1 (biochemical pActivity 5.19); SRC (biochemical pActivity 7.05)
PD081045: HCK (biochemical pActivity 7.34); LCK (biochemical pActivity 8.52); SRC (biochemical pActivity 6.79)
EC18: HCN1 (blocker; biochemical pActivity 4.68); HCN4 (blocker; biochemical pActivity 5.4); HCN2 (blocker; biochemical pActivity 4.71)
PD217627: HCN1 (cellular pActivity 7.3); HCN4 (cellular pActivity 6.5)
PD119685: HCN1 (cellular pActivity 7.5); HCN4 (cellular pActivity 6.8)
cyclic CMP: HCN2 (activator; biochemical pActivity 4.52)
